# pyramidal neuron migration to cerebral cortex

Organism: Homo sapiens
Source: Gene Ontology annotations
Aspect: biological process
Evidence codes: IEA electronic annotation; IMP mutant phenotype; ISS sequence or structural similarity

The migration of a pyramidal neuron precursor from the ventricular zone to the correct layer of the cerebral cortex.

Genes annotated directly (4):
- ADAT2 (adenosine deaminase tRNA specific 2): involved in, ISS; IEA
- ADAT3 (adenosine deaminase tRNA specific 3): involved in, ISS
- DISC1 (DISC1 scaffold protein): involved in, IEA
- ZMIZ1 (zinc finger MIZ-type containing 1): involved in, IMP PMID:30639322

Identifier: GO:0021852
Parent terms: is a cerebral cortex radial glia-guided migration; is a radial glia-guided pyramidal neuron migration; part of pyramidal neuron development
